# ARNTL (basic helix-loop-helix ARNT like 1)

Organism: Homo sapiens
Source: ChEA3 tissue library, lung
Content: genes co-expressed with the factor in samples of this tissue

Co-expressed genes (300):
RASSF5, SYTL3, DEF6, BTG1, RORA, PTGER4, FYN, PNRC1, IKZF1, PRKCH, INPP5D, SMAP2, RASGRP1, PIK3IP1, IL2RG, TSC22D3, TNFRSF1B, ACAP1, CCSER2, RHOH, ARID5A, LCP1, GFI1, ZFP36L2, SARAF,
CDC42SE2, CYTH1, CYTIP, ITK, SNAI3, CXCR4, DENND1C, PLCL2, CYFIP2, RNF166, PIM1, SH2D2A, CD53, PPP3CC, ID2, DUSP2, PRDM1, ICOS, NSMCE3, STAT5A, TAP1, PPP1R16B, PTPN22, CD247, CD96,
RAB8B, GNG2, RP11-61L23.2, ARHGAP25, NFATC2, TERF2IP, STK17A, ZC3HAV1, ARHGEF3, ARHGAP9, FGD3, KMT2E, LRRC8C, RASAL3, FNBP1, ADGRE5, IL2RB, P2RY10, TBX21, PTPRC, CD7, SELPLG, IL10RA, CORO7, IL12RB2,
SLA, SKAP1, HECA, CDC14A, RUNX3, TANK, IL18RAP, CD5, APBB1IP, TNFSF14, CLEC2B, FOXO1, RASSF1, CREBRF, IRF1, GNA13, CREM, STAT4, ZNF831, TOMM20P2, IL21R, CYLD, S1PR4, PIK3R1, ELF1,
PITPNC1, MAT2B, SNX20, ARL4C, CD69, HLA-B, PIK3R5, PREX1, HERPUD2, CCDC69, ARAP2, ITGAL, ELMO2, PTK2B, JAK1, ARHGAP45, IRF4, KLF6, HCLS1, PRKCQ, MAP4K1, PIM2, ZAP70, TRBC1, LY9,
IL16, PHF1, DUSP10, STAT5B, BTN3A1, ITGB2, EVI2A, STK10, MGAT4A, IL7R, SASH3, MYO1G, HLA-C, MYLIP, PLEKHF1, PDE4B, RSBN1, EOMES, DNAJB9, RCSD1, CBLB, LCK, CD48, AOAH, RAC2,
NCR3, LSP1, TCF7, LEPROTL1, TAGAP, NFKB1, PTGER2, TRGV9, ITPKB, KLHL28, CST7, PARP8, P2RY8, AC125232.1, TNFAIP3, MATK, PYHIN1, FAM53B, PDE4A, HLA-A, ITGB7, PRF1, CXorf65, HBP1, KIF21B,
GBP2, DEDD2, PTPN7, IL27RA, ITGA4, DUSP1, RP11-23J18.1, DNAJB1, TRGC1, PSTPIP1, KLRB1, SESN1, SIAH2, LCP2, TBC1D10C, ERN1, ISG20, PIK3CD, ORAI1, ITM2A, MSL3, EVI2B, TRAF3IP3, B3GNT2, UBE2D3,
SAMSN1, LYSMD2, BATF, CTLA4, SP140, TMIGD2, ARF6, PPM1B, CIDEB, DDX24, CAMK4, ADGRG5, RALGDS, NLRC3, TRAT1, IL18R1, BCL11B, WNT1, LTB, TMC8, CEP85L, RP11-75L1.2, ZBTB1, GYPC, JAML,
SOCS1, TRGV7, GPBP1, RAB27A, CYTH4, RGS1, IPCEF1, MSL2, CD6, FAS, CD28, PRKX, RGS14, ARHGAP30, TRAPPC10, TNFSF8, ZNF800, DOCK2, SUN2, PTPN4, RASA2, CALHM2, GABPB1, GATA3, GBP5,
SPATA13, ADAM8, CLEC2D, LPXN, JAKMIP1, RNF149, PPP2R5C, LITAF, KCNA3, MOB3A, TBC1D10A, AC013264.1, MPZL3, ALOX5AP, NR4A2, CD3E, GPR65, MAP3K8, SCML4, TRGV10, GPR18, HSH2D, IGFLR1, CARINH, SAMD3,
CXCR6, RP11-1094M14.8, SPSB3, ABHD17A, SH2D1A, LAG3, IKZF5, TRBC2, CRLF3, CERK, CASP8, SNRK, CLK1, NIBAN1, SIDT1, CD244, CRTAM, SRGN, RP11-705C15.2, MAP3K3, UBASH3A, NR3C1, RIN3, JAK3, KDM4C
